Gene list: PTK6
Species: Homo sapiens
Database: Harmonizome dataset Pathway Commons Protein-Protein Interactions
Description: protein tyrosine kinase 6. The protein encoded by this gene is a cytoplasmic nonreceptor protein kinase which may function as an intracellular signal transducer in epithelial tissues. Overexpression of this gene in mammary epithelial cells leads to sensitization of the cells to epidermal growth factor and results in a partially transformed phenotype. Expression of this gene has been detected at low levels in some breast tumors but not in normal breast tissue. The encoded protein has been shown to undergo autophosphorylation. Alternative splicing results in multiple transcript variants. [provided by RefSeq, Jan 2012] (NCBI Entrez Gene Database, 5753)
Link: http://www.ncbi.nlm.nih.gov/gene/5753
Set type: interacting protein
Association: protein-protein associations from low-throughput or high-throughput protein-protein interaction data
Measurement: association by data aggregation

Genes (70):
- ABL1 (ABL proto-oncogene 1, non-receptor tyrosine kinase)
- ABL2 (ABL proto-oncogene 2, non-receptor tyrosine kinase)
- ACVR1 (activin A receptor type 1)
- ACVR2A (activin A receptor type 2A)
- ACVR2B (activin A receptor type 2B)
- ADAM15 (ADAM metallopeptidase domain 15)
- AKT1 (AKT serine/threonine kinase 1)
- APP (amyloid beta precursor protein)
- AR (androgen receptor)
- ARAP1 (ArfGAP with RhoGAP domain, ankyrin repeat and PH domain 1)
- ARHGAP5 (Rho GTPase activating protein 5)
- ATM (ATM serine/threonine kinase)
- ATR (ATR checkpoint kinase)
- AURKA (aurora kinase A)
- AURKB (aurora kinase B)
- BCAR1 (BCAR1 scaffold protein, Cas family member)
- BRAF (B-Raf proto-oncogene, serine/threonine kinase)
- CAMK2A (calcium/calmodulin dependent protein kinase II alpha)
- CAMK2B (calcium/calmodulin dependent protein kinase II beta)
- CAMK2D (calcium/calmodulin dependent protein kinase II delta)
- CAMK2G (calcium/calmodulin dependent protein kinase II gamma)
- CSK (C-terminal Src kinase)
- CTNNB1 (catenin beta 1)
- DOK1 (docking protein 1)
- EGFR (epidermal growth factor receptor)
- EPHA2 (EPH receptor A2)
- EPHA7 (EPH receptor A7)
- EPHB2 (EPH receptor B2)
- EPHB4 (EPH receptor B4)
- ERBB2 (erb-b2 receptor tyrosine kinase 2)
- ERBB3 (erb-b2 receptor tyrosine kinase 3)
- FER (FER tyrosine kinase)
- FGFR1 (fibroblast growth factor receptor 1)
- FRK (fyn related Src family tyrosine kinase)
- FYN (FYN proto-oncogene, Src family tyrosine kinase)
- GAB1 (GRB2 associated binding protein 1)
- GAK (cyclin G associated kinase)
- HSP90AA1 (heat shock protein 90 alpha family class A member 1)
- HSP90AB1 (heat shock protein 90 alpha family class B member 1)
- HTT (huntingtin)
- IRS1 (insulin receptor substrate 1)
- IRS4 (insulin receptor substrate 4)
- KHDRBS1 (KH RNA binding domain containing, signal transduction associated 1)
- KIT (KIT proto-oncogene, receptor tyrosine kinase)
- LYN (LYN proto-oncogene, Src family tyrosine kinase)
- MAPK1 (mitogen-activated protein kinase 1)
- MAPK14 (mitogen-activated protein kinase 14)
- MAPK8 (mitogen-activated protein kinase 8)
- MAPK9 (mitogen-activated protein kinase 9)
- MET (MET proto-oncogene, receptor tyrosine kinase)
- MTOR (mechanistic target of rapamycin kinase)
- PDK3 (pyruvate dehydrogenase kinase 3)
- PIP4K2C (phosphatidylinositol-5-phosphate 4-kinase type 2 gamma)
- PLK4 (polo like kinase 4)
- PRKAA1 (protein kinase AMP-activated catalytic subunit alpha 1)
- PRKDC (protein kinase, DNA-activated, catalytic subunit)
- PXN (paxillin)
- RIPK2 (receptor interacting serine/threonine kinase 2)
- SFPQ (splicing factor proline and glutamine rich)
- SOCS3 (suppressor of cytokine signaling 3)
- SRC (SRC proto-oncogene, non-receptor tyrosine kinase)
- STAP2 (signal transducing adaptor family member 2)
- STAT5B (signal transducer and activator of transcription 5B)
- STK16 (serine/threonine kinase 16)
- TEC (tec protein tyrosine kinase)
- TGFBR1 (transforming growth factor beta receptor 1)
- TNK1 (tyrosine kinase non receptor 1)
- UBC (ubiquitin C)
- ULK3 (unc-51 like kinase 3)
- YES1 (YES proto-oncogene 1, Src family tyrosine kinase)
